# HAT2 binding targets

Organism: Arabidopsis thaliana
Source: Plant Cistrome DAP-seq (O'Malley et al. 2016)
Assay: DAP-seq on PCR-amplified, unmethylated leaf genomic DNA
Peaks: 4191
Target rule: peak summit from 1,000 bp upstream to 200 bp downstream of the gene start

Genes with a peak near their start (1603):
4CL1, 4CL8, 5PTase12, AAH, AAP8, ABCC4, ABCE1, ABCG13, ABCG25, ABCG39, ABCI12, ABCI15, ACA.l, ACA9, ACD5, ACHT3, AFB2, AGK2, AGL23, AGL62, AGL72, AGL80, AGL95, AGO9, AGP18,
AGP24, AGP4, AGP7, AIM1, AIRP2, AKRP, AL5, ALD1, ALF5, AOC3, AP3, APL2, APRR6, APS1, APX1, AR401, ARF22, ARF9, ARFA1D, ARG1, ARI15, ARI7, ARIA, ARV1, ASG1,
ASG3, ASIL2, ASN2, ASP5, AT1G01100, AT1G01260, AT1G01880, AT1G01890, AT1G02080, AT1G02210, AT1G02290, AT1G02300, AT1G02305, AT1G02320, AT1G02575, AT1G03740, AT1G03890, AT1G04445, AT1G04490, AT1G04720, AT1G04780, AT1G04790, AT1G04800, AT1G04810, AT1G05280,
AT1G05291, AT1G06135, AT1G07175, AT1G07300, AT1G07650, AT1G07747, AT1G07885, AT1G08580, AT1G08590, AT1G08670, AT1G08940, AT1G09010, AT1G09510, AT1G09645, AT1G10000, AT1G10490, AT1G11120, AT1G11185, AT1G11360, AT1G11440, AT1G11550, AT1G11560, AT1G12411, AT1G12540, AT1G12570,
AT1G12990, AT1G13448, AT1G13670, AT1G13970, AT1G14460, AT1G14470, AT1G14560, AT1G14780, AT1G14960, AT1G15470, AT1G15770, AT1G16670, AT1G16690, AT1G16850, AT1G16858, AT1G16860, AT1G17200, AT1G17450, AT1G17620, AT1G17780, AT1G19086, AT1G19110, AT1G19230, AT1G19373, AT1G19376,
AT1G19380, AT1G19710, AT1G19835, AT1G20135, AT1G20240, AT1G20250, AT1G20735, AT1G20795, AT1G20970, AT1G21000, AT1G21326, AT1G21440, AT1G21670, AT1G21695, AT1G21770, AT1G22067, AT1G22160, AT1G22180, AT1G22190, AT1G22230, AT1G22420, AT1G22550, AT1G22570, AT1G22670, AT1G23030,
AT1G23149, AT1G23150, AT1G23220, AT1G23390, AT1G23720, AT1G23970, AT1G25230, AT1G26300, AT1G26680, AT1G26796, AT1G26799, AT1G27100, AT1G27280, AT1G27540, AT1G27670, AT1G28306, AT1G28375, AT1G28815, AT1G29600, AT1G29760, AT1G30020, AT1G30660, AT1G30740, AT1G30820, AT1G31050,
AT1G31370, AT1G31530, AT1G31710, AT1G31850, AT1G31920, AT1G31935, AT1G32090, AT1G32760, AT1G32910, AT1G32930, AT1G33680, AT1G33770, AT1G34220, AT1G34380, AT1G34440, AT1G35190, AT1G35250, AT1G35330, AT1G35461, AT1G36350, AT1G36390, AT1G36950, AT1G36960, AT1G42980, AT1G43667,
AT1G44810, AT1G44835, AT1G47389, AT1G47765, AT1G47813, AT1G47885, AT1G48280, AT1G49310, AT1G49730, AT1G49740, AT1G49900, AT1G49952, AT1G49960, AT1G50120, AT1G50650, AT1G50750, AT1G51210, AT1G51320, AT1G51440, AT1G52190, AT1G52325, AT1G52330, AT1G52540, AT1G53025, AT1G53039,
AT1G53080, AT1G53600, AT1G53930, AT1G53950, AT1G54640, AT1G54770, AT1G55045, AT1G55220, AT1G55230, AT1G55290, AT1G55380, AT1G55430, AT1G55550, AT1G56385, AT1G56700, AT1G57580, AT1G57590, AT1G57777, AT1G57780, AT1G57830, AT1G57980, AT1G58060, AT1G58070, AT1G58265, AT1G58280,
AT1G58602, AT1G59800, AT1G59835, AT1G59880, AT1G59885, AT1G60200, AT1G60590, AT1G60690, AT1G60760, AT1G61180, AT1G62050, AT1G62510, AT1G62690, AT1G62760, AT1G63010, AT1G63850, AT1G64107, AT1G64340, AT1G64380, AT1G64530, AT1G64830, AT1G64840, AT1G65510, AT1G65560, AT1G65870,
AT1G65900, AT1G65907, AT1G66250, AT1G66300, AT1G66460, AT1G66540, AT1G66620, AT1G66720, AT1G66852, AT1G66855, AT1G67060, AT1G67210, AT1G67300, AT1G67450, AT1G67510, AT1G67580, AT1G67820, AT1G67860, AT1G68920, AT1G69080, AT1G69190, AT1G69520, AT1G69523, AT1G69890, AT1G70030,
AT1G70250, AT1G70450, AT1G71710, AT1G71850, AT1G72030, AT1G72250, AT1G72420, AT1G72510, AT1G72800, AT1G73110, AT1G73510, AT1G73580, AT1G74490, AT1G75590, AT1G75717, AT1G75760, AT1G75770, AT1G75870, AT1G76050, AT1G76230, AT1G77090, AT1G77093, AT1G77525, AT1G77530, AT1G77700,
AT1G77830, AT1G77840, AT1G77992, AT1G78060, AT1G78410, AT1G78450, AT1G79480, AT1G80120, AT1G80170, AT1G80910, AT2G01023, AT2G01330, AT2G01480, AT2G01540, AT2G01818, AT2G01900, AT2G02960, AT2G03350, AT2G03360, AT2G03370, AT2G03380, AT2G04045, AT2G04115, AT2G04690, AT2G05220,
AT2G05310, AT2G05320, AT2G05812, AT2G05970, AT2G07215, AT2G07290, AT2G08986, AT2G11778, AT2G11852, AT2G12475, AT2G13126, AT2G14060, AT2G14285, AT2G14520, AT2G14710, AT2G14846, AT2G14910, AT2G15000, AT2G15020, AT2G15260, AT2G15320, AT2G15610, AT2G16250, AT2G16505, AT2G17150,
AT2G17160, AT2G17295, AT2G17300, AT2G17630, AT2G18360, AT2G18370, AT2G18940, AT2G18970, AT2G19010, AT2G19390, AT2G20280, AT2G20463, AT2G20465, AT2G20595, AT2G20597, AT2G21110, AT2G22060, AT2G22070, AT2G22795, AT2G23148, AT2G23520, AT2G23834, AT2G24615, AT2G24800, AT2G24810,
AT2G24860, AT2G24990, AT2G25185, AT2G25305, AT2G25310, AT2G25312, AT2G25890, AT2G26720, AT2G26882, AT2G27240, AT2G27660, AT2G28060, AT2G28200, AT2G28360, AT2G28370, AT2G28410, AT2G28510, AT2G28680, AT2G28780, AT2G29170, AT2G29180, AT2G30090, AT2G30230, AT2G30700, AT2G31010,
AT2G31220, AT2G31540, AT2G32240, AT2G32280, AT2G32600, AT2G32905, AT2G33260, AT2G33430, AT2G33550, AT2G33847, AT2G33960, AT2G33970, AT2G35070, AT2G35170, AT2G35280, AT2G35765, AT2G35820, AT2G35859, AT2G36053, AT2G36090, AT2G36210, AT2G36571, AT2G36580, AT2G36690, AT2G36885,
AT2G36930, AT2G36940, AT2G37020, AT2G37435, AT2G38646, AT2G39130, AT2G39210, AT2G39960, AT2G39975, AT2G40081, AT2G40530, AT2G40600, AT2G40620, AT2G40630, AT2G40980, AT2G41050, AT2G41060, AT2G41160, AT2G41670, AT2G41890, AT2G42060, AT2G42100, AT2G42170, AT2G42460, AT2G43018,
AT2G43340, AT2G43420, AT2G43590, AT2G43740, AT2G43800, AT2G43890, AT2G44198, AT2G44410, AT2G45290, AT2G45750, AT2G46040, AT2G46050, AT2G46060, AT2G47150, AT2G47550, AT3G01230, AT3G01323, AT3G01326, AT3G01516, AT3G02160, AT3G02480, AT3G03060, AT3G03270, AT3G03550, AT3G04732,
AT3G05770, AT3G06210, AT3G06760, AT3G07270, AT3G07400, AT3G07510, AT3G07568, AT3G07660, AT3G07670, AT3G08490, AT3G08636, AT3G08640, AT3G08762, AT3G08840, AT3G08960, AT3G09020, AT3G09735, AT3G10320, AT3G10900, AT3G11130, AT3G12710, AT3G12775, AT3G13500, AT3G13650, AT3G13670,
AT3G13672, AT3G13990, AT3G14185, AT3G14190, AT3G14280, AT3G14490, AT3G14520, AT3G14540, AT3G14560, AT3G14880, AT3G15518, AT3G15605, AT3G15630, AT3G15640, AT3G16820, AT3G17060, AT3G17160, AT3G17265, AT3G17550, AT3G17560, AT3G18773, AT3G18930, AT3G19030, AT3G19035, AT3G19070,
AT3G19895, AT3G20690, AT3G20978, AT3G20980, AT3G21330, AT3G21460, AT3G21960, AT3G22104, AT3G22150, AT3G23160, AT3G23171, AT3G23255, AT3G23325, AT3G24216, AT3G24230, AT3G24465, AT3G24513, AT3G24530, AT3G24612, AT3G24614, AT3G24670, AT3G25210, AT3G25290, AT3G25590, AT3G25700,
AT3G25716, AT3G26720, AT3G26770, AT3G26880, AT3G27090, AT3G27210, AT3G27360, AT3G27390, AT3G27480, AT3G27610, AT3G28321, AT3G28440, AT3G28580, AT3G28790, AT3G28958, AT3G29075, AT3G30320, AT3G30345, AT3G30380, AT3G31430, AT3G32980, AT3G41761, AT3G42860, AT3G43910, AT3G44091,
AT3G44510, AT3G44590, AT3G45110, AT3G45530, AT3G45630, AT3G46190, AT3G46500, AT3G46600, AT3G46890, AT3G46990, AT3G47160, AT3G47400, AT3G47980, AT3G48400, AT3G48460, AT3G48950, AT3G49040, AT3G49300, AT3G49305, AT3G49460, AT3G49645, AT3G49830, AT3G49900, AT3G49910, AT3G50140,
AT3G50337, AT3G50400, AT3G51057, AT3G51150, AT3G51171, AT3G51330, AT3G52920, AT3G53080, AT3G54120, AT3G54270, AT3G54550, AT3G55566, AT3G55573, AT3G55580, AT3G56050, AT3G57630, AT3G57800, AT3G57890, AT3G58030, AT3G58090, AT3G58320, AT3G58390, AT3G58510, AT3G58880, AT3G58890,
AT3G59020, AT3G59240, AT3G59340, AT3G59350, AT3G59370, AT3G59470, AT3G59650, AT3G59765, AT3G59870, AT3G59910, AT3G60110, AT3G60238, AT3G60480, AT3G60490, AT3G60850, AT3G60961, AT3G61160, AT3G61170, AT3G61950, AT3G62120, AT3G62270, AT3G62350, AT3G62570, AT3G63233, AT4G00290,
AT4G00300, AT4G00420, AT4G00467, AT4G00560, AT4G02180, AT4G02370, AT4G02480, AT4G02540, AT4G02660, AT4G02715, AT4G03740, AT4G04730, AT4G04790, AT4G04925, AT4G05091, AT4G07965, AT4G08151, AT4G08345, AT4G08691, AT4G09120, AT4G09170, AT4G09420, AT4G09630, AT4G09649, AT4G09690,
AT4G10210, AT4G10890, AT4G10910, AT4G11020, AT4G11030, AT4G11270, AT4G11393, AT4G11745, AT4G11845, AT4G12820, AT4G12825, AT4G12950, AT4G13245, AT4G13450, AT4G13550, AT4G13590, AT4G14290, AT4G14300, AT4G14368, AT4G14380, AT4G14490, AT4G14500, AT4G14650, AT4G15061, AT4G15460,
AT4G15830, AT4G15970, AT4G15990, AT4G16070, AT4G16180, AT4G16190, AT4G16765, AT4G16930, AT4G17100, AT4G17430, AT4G17440, AT4G17453, AT4G17505, AT4G17860, AT4G18260, AT4G18670, AT4G18823, AT4G18850, AT4G19160, AT4G19220, AT4G19420, AT4G19630, AT4G19670, AT4G20820, AT4G21213,
AT4G21580, AT4G21640, AT4G21720, AT4G21745, AT4G22160, AT4G22290, AT4G22460, AT4G22610, AT4G22720, AT4G23040, AT4G23050, AT4G23090, AT4G23470, AT4G23740, AT4G23760, AT4G23895, AT4G23960, AT4G24100, AT4G24480, AT4G25070, AT4G25386, AT4G25390, AT4G25400, AT4G25845, AT4G26055,
AT4G26255, AT4G26485, AT4G26630, AT4G26820, AT4G27885, AT4G27890, AT4G28030, AT4G28690, AT4G29100, AT4G29700, AT4G29930, AT4G29980, AT4G30170, AT4G30670, AT4G30680, AT4G30690, AT4G30750, AT4G30760, AT4G30770, AT4G31140, AT4G31330, AT4G31470, AT4G31480, AT4G32370, AT4G32375,
AT4G32378, AT4G32380, AT4G32785, AT4G33120, AT4G33740, AT4G33905, AT4G33985, AT4G35130, AT4G35660, AT4G36268, AT4G36550, AT4G36700, AT4G36750, AT4G36790, AT4G36850, AT4G36988, AT4G37100, AT4G37225, AT4G37235, AT4G37250, AT4G38490, AT4G38690, AT4G38860, AT4G39040, AT4G39170,
AT4G39363, AT4G39364, AT4G39366, AT4G39420, AT4G39700, AT4G39720, AT4G39760, AT4G39795, AT4G39900, AT5G01215, AT5G01320, AT5G01365, AT5G01710, AT5G01712, AT5G01881, AT5G02080, AT5G02230, AT5G02480, AT5G03435, AT5G03500, AT5G03510, AT5G03610, AT5G03995, AT5G04000, AT5G04440,
AT5G04860, AT5G05110, AT5G05657, AT5G06110, AT5G06520, AT5G06800, AT5G06890, AT5G07225, AT5G07230, AT5G07570, AT5G07600, AT5G07860, AT5G07870, AT5G08240, AT5G08440, AT5G08650, AT5G08660, AT5G09540, AT5G10770, AT5G10990, AT5G11080, AT5G11280, AT5G11660, AT5G12043, AT5G12050,
AT5G12060, AT5G12260, AT5G15120, AT5G15200, AT5G15240, AT5G15270, AT5G15320, AT5G15790, AT5G16040, AT5G16120, AT5G16250, AT5G16453, AT5G16700, AT5G16730, AT5G17080, AT5G17130, AT5G17140, AT5G17700, AT5G17740, AT5G17795, AT5G18310, AT5G18400, AT5G18404, AT5G18407, AT5G19270,
AT5G19350, AT5G21070, AT5G22310, AT5G22608, AT5G23110, AT5G23430, AT5G23840, AT5G24370, AT5G24650, AT5G24890, AT5G25030, AT5G25040, AT5G25420, AT5G25930, AT5G25940, AT5G26290, AT5G26670, AT5G26990, AT5G27238, AT5G27330, AT5G27340, AT5G27850, AT5G27860, AT5G27930, AT5G28040,
AT5G28823, AT5G29624, AT5G32440, AT5G34869, AT5G35460, AT5G35480, AT5G35540, AT5G35605, AT5G36130, AT5G36200, AT5G37474, AT5G37690, AT5G38210, AT5G38500, AT5G39024, AT5G39030, AT5G39220, AT5G39480, AT5G40645, AT5G41380, AT5G41390, AT5G41590, AT5G42140, AT5G42232, AT5G42410,
AT5G42530, AT5G42660, AT5G42690, AT5G42955, AT5G43150, AT5G43180, AT5G43403, AT5G43420, AT5G43535, AT5G43740, AT5G43870, AT5G43960, AT5G44360, AT5G44410, AT5G44578, AT5G44630, AT5G44660, AT5G44900, AT5G45880, AT5G46150, AT5G46270, AT5G46440, AT5G46810, AT5G46873, AT5G46900,
AT5G47180, AT5G47330, AT5G47900, AT5G47970, AT5G47980, AT5G48140, AT5G48175, AT5G48385, AT5G48420, AT5G48550, AT5G49220, AT5G49600, AT5G49900, AT5G50130, AT5G51310, AT5G51910, AT5G51950, AT5G52150, AT5G52280, AT5G52420, AT5G52670, AT5G52710, AT5G52720, AT5G53110, AT5G53440,
AT5G53500, AT5G54790, AT5G54865, AT5G55350, AT5G55650, AT5G55660, AT5G55855, AT5G56310, AT5G56530, AT5G56850, AT5G56890, AT5G57670, AT5G57730, AT5G57770, AT5G57950, AT5G58595, AT5G58800, AT5G58820, AT5G58830, AT5G59080, AT5G59760, AT5G59960, AT5G60310, AT5G60400, AT5G61240,
AT5G61290, AT5G61660, AT5G61970, AT5G62110, AT5G62370, AT5G62620, AT5G63080, AT5G63180, AT5G63410, AT5G64030, AT5G64320, AT5G65166, AT5G65207, AT5G65650, AT5G67130, AT5G67390, ATCSLB05, ATERDJ2A, ATG8D, ATG8F, ATH1, ATH9, ATI2, AtLEA4-1, ATMDAR2,
ATMIN7, AtMYB103, ATPD, AtS40-3, AUF2, AUG4, AXS1, BAG7, BAP1, BAS1, BBX12, BEH2, BETA-TIP, BETA-VPE, BGAL1, BGAL12, BGLU22, BGLU24, bHLH093, BIN4, BIO1, BIP3, BIR1, BLH5, BOR1,
BOR4, BPC3, BPEp, BRCC36A, BRS1, BSL3, BST1, BSU1, BTR1L, BTS, BUB3.2, BZIP60, CAM3, Cand3, CCB4, CCP2, CDC6, CDKB2;1, CDKD1;1, CEP2, CEP3, CESA2, CHX16, cICDH, CID10,
CIP7, CIPK12, CIPK19, CIPK3, CIPK9, ckl5, CKX2, CLE21, CLPR1, CNGC17, CNGC3, COPT2, CPC, cpHsc70-2, CPK6, CPN20, CRC, CRF5, CRK25, CSLA14, CSLC12, CSLG3, CSR1, CSY1, CSY5,
CXIP2, CYCP3;2, CYN, CYP705A3, CYP706A7, CYP707A2, CYP710A1, CYP710A3, CYP71B2, CYP78A6, CYP81D11, CYP81F4, CYP94B1, DAR5, DAW1, DEAR3, DEG2, DES-1-LIKE, DGK2, DGK5, DHNAT2, DJ1F, DML3, dNK, DOF2.4,
DPE2, DREB1A, DRT100, EBS, EDA16, EDA34, EFS, ELF4, ELF4-L4, ELF9, ELO1, ELP, EMB1144, emb1688, EMB2083, EMB2217, emb2739, EMB2745, EMB3113, EML1, EMS1, ENA, EPC1, ERF2, ERF53,
ESC, ETT, EXO70C1, EXO70H5, EXPA11, EXPA16, EXPA17, EXPA9, FAB1, FAB1A, FAO3, FAR7, FdC2, FEI2, Fh5, FIM5, FLN2, FMA, FMO GS-OX1, FOLK, FT, FUS12, FUT12, FUT4, GA1,
GA20OX1, GA2OX8, GA3OX4, GALS3, GASA5, GATA27, GATL5, GAUT12, GAUT14, GDI2, GEK1, GEM, GER1, GEX3, GGPS3, GH3.4, GH9B10, GH9B17, GH9C2, GLL22, GLP5, GLR2.6, GLU1, GLX2-4, GLYR1,
GONST3, GPT2, GRL, GRP20, GRP23, GSL03, GSTU15, GSTU6, HA5, HAF01, HAT1, HAT3, HB-2, HB-7, HB22, HDA6, HGL1, HIPP21, HMA5, HMGB3, HOT5, HPT1, HSBP, HSD6, HSF4,
HTA11, HVA22E, HVT1, IAA16, IAA29, ICK6, IDD1, ILL6, IMPL2, IQD1, IQD12, IQD18, IRT2, ISA1, J2, JAL22, JAL33, KAPP, KCS21, KIWI, KLCR2, LACS1, LACS8, LACS9, LAF1,
LAG1, LAS1, LAX3, LBD13, LBD14, LBD15, LBD27, LCBK1, LCD, LCR, LCR20, LCR28, LCR47, LCR51, LCR69, LCR7, LCR73, LCR8, LCR81, LECRKA4.2, LEP, LGT9, LHCA2, LHCA3, LOG9,
LON4, LpxD1, LSH6, LSMT-L, LURE1.1, LYM2, MAN1, MAP70-5, MAPKKK13, MAPKKK20, MBD13, MDAR4, MEB2, MEE14, MEE62, MEF22, MES4, MGT1, MIF3, MIR157c, MIR162b, MIR164c, MIR167a, MIR171a, MIR391,
MIR395c, MIR397b, MIR857, MIR869, MKS1, MLO1, MLP329, MLP43, MMP, MOR1, MRH1, MRU1, MSBP1, MSH6, MSL5, MSR1, MSR2, MSRB3, MT3, MUB1, MUTE, MYB2, MYB28, MYB30, MYB34,
MYB3R-4, MYB40, MYB42, MYB53, MYB58, MYB89, NAC011, NAC019, NAC090, NAC095, NAC096, NADK1, NADK2, NAPRT2, NCED6, NDB1, NDF5, NdhS, NEK6, NFU3, NG1, NHX5, NIA2, NIT3, NPC2,
NRPB8B, NRT1.8, NTL8, NTM1, OBP2, OMT1, OPS, ORP1C, ORP4B, OTP81, OVA5, P5CS1, PAE2, PAO2, PAP19, PARP1, PBS1, PCME, PDE135, PEL1, PEL3, PEP, PGL2, PGR7, Phox1,
PHT1;2, PHT2;1, PHT4;3, PIF3, PIN8, PIP2;4, PIP2B, PME44, PME5, PMT1, PNT1, POLA3, PP2-A15, PP2-A7, PP2A-4, PPD1, PPR40, PRA1.B2, PRA1.B3, PRA1.H, PRE1, PRF5, PRMT4A, PROPEP2, PRS,
PSBY, PTP1, PUM10, PUP6, PXN, PYL2, QRT2, RAB7A, RABA1e, RABB1a, RABC2A, RABG3d, RAD23A, RAD51D, RALFL10, RALFL20, RAP2.10, RBL7, RBOHB, RBP31, RD2, RD21B, RD28, RDM4, RGF1,
RGTA2, RH8, RHA1, RHD1, RLP44, RLP55, ROD1, ROPGEF3, ROT3, RR23, RS2Z32, RTFL5, RTFL6, RTFL7, RTNLB3, RTV1, RUXF, RWP1, SAG20, SAG21, SAP10, SBT4.12, SBTI1.1, SCAMP3, SCAMP5,
SCN1, scpl22, scpl23, scpl28, SCRL15, SCRL16, SCRL19, SCRL4, SDE3, SDH2-2, SDH2-3, SEH, SGT1B, SHOT1, SHW1, SIGE, SK3, SKIP3, SKS2, SLOMO, SLP2, SMG7, SNRK2.5, SOL1, SPH1,
SPPL4, SPS2F, SQD2, SQP1, SRF6, SS1, STI, STK, STO, STOMAGEN, STY17, SUC5, SULTR4;2, SUMM2, SUV2, SWAP70, SWEET2, TAAC, TAF11, TASIR-ARF, TBL14, TBL2, TBL26, TBL3, TBL33,
TCH2, TCX2, TDT, TFIIIA, TIFY8, TIR1, TOC75-IV, TOM20-2, TOM22-V, TPD1, TPS03, TPS10, TPS12, TPS4, TRB1, TRFL9, TRM11, TRM23, TRM26, TRM82, TRN2, TT12, TUA2, TUA3, UBC30,
UBC31, UBC37, UBP27, UBP9, UCL1, UCP2, UGP1, UGT73B2, UGT73C2, UGT84B1, UGT84B2, UGT89B1, UMAMIT25, UMAMIT30, UMAMIT33, UMAMIT38, UMAMIT4, UPL4, USPL1, VAB3, VAMP713, VDAC3, VDAC5, VHA-A2, VLN3,
VPS60.2, VSR1, VSR6, WIN2, WLIM2a, WNK1, WOX8, WRKY10, WRKY14, WRKY2, WRKY36, WRKY39, WRKY65, WRKY74, WSD1, XLG3, XSP1, XTH15, XTH8, YUC7, YUC8, ZAC, ZF3, ZFP1, ZFP6,
ZIGA4, ZIP5, ZW2

Family: Homeobox
Product: Homeobox-leucine zipper protein 4 (HB-4) / HD-ZIP protein
GEO sample: GSM1925370
